GO term: nuclear periphery
Species: Schizosaccharomyces pombe
Database: Gene Ontology annotations
Description: The portion of the nuclear lumen proximal to the inner nuclear membrane.
Identifier: GO:0034399
Parent terms: is a cellular anatomical structure; part of nuclear lumen
Aspect: cellular component
Evidence codes: EXP inferred from experiment; HDA high-throughput direct assay; IBA biological aspect of ancestor; IDA direct assay; IEA electronic annotation; ISO sequence orthology

Genes annotated directly (54):
- amo1 (nuclear rim protein Amo1): is active in, IDA PMID:15797925; IDA PMID:31883795
- cdc13 (G2/M B-type cyclin Cdc13): is active in, EXP (existence overlaps mitotic anaphase) PMID:11683390; IDA PMID:8688826
- crm1 (karyopherin/importin beta family nuclear export signal receptor Crm1): is active in, IDA PMID:2647765
- cut15 (karyopherin alpha Cut15): is active in, IDA PMID:15937127 | located in, IEA
- cut20 (anaphase-promoting complex platform subcomplex scaffold WD repeat subunit Apc4/Cut20): is active in, IBA
- cut8 (nuclear proteasome tethering factor Cut8): is active in, IDA PMID:11084332
- dcr1 (dicer): is active in, IDA PMID:22431512
- dlc2 (dynein light chain Dlc2): is active in, IDA (existence overlaps meiotic cell cycle phase) PMID:11907273; IDA (existence overlaps mitotic cell cycle phase) PMID:11907273
- est1 (telomerase regulator Est1): is active in, IDA PMID:12676088
- gle1 (nucleoporin Gle1): is active in, IDA PMID:18758733
- grx3 (CIA machinery monothiol glutaredoxin Grx3): is active in, IDA PMID:15796926
- imp1 (importin alpha family nuclear import signal receptor adaptor Imp1): is active in, IDA PMID:15937127 | located in, IEA
- kap104 (karyopherin/importin beta family nuclear import signal receptor Kap104): is active in, IDA PMID:15116432
- kap109 (karyopherin/importin beta family nuclear export signal receptor Kap109): is active in, HDA PMID:10759889; IDA PMID:15116432
- kap111 (karyopherin Kap111): is active in, HDA PMID:10759889; IDA PMID:15116432
- kap113 (karyopherin/importin beta family nuclear import signal receptor Kap113): is active in, IDA PMID:15116432
- kap123 (karyopherin/importin beta family nuclear import signal receptor Kap123): is active in, IDA PMID:15116432
- kap95 (karyopherin/importin beta family nuclear import signal receptor Kap95): is active in, IDA PMID:15116432
- lem2 (LEM domain nuclear inner membrane protein Heh1/Lem2): is active in, IBA
- mad2 (mitotic spindle checkpoint protein Mad2): is active in, IDA (existence overlaps mitotic interphase) PMID:11950879; IDA (existence overlaps mitotic interphase) PMID:15930132
- man1 (LEM domain-containing protein Man1): is active in, IBA
- mts4 (proteasome regulatory particle base subunit RPN1): is active in, IDA PMID:12006658; IDA PMID:21091378; IDA (existence overlaps mitotic M phase) PMID:9822592; IDA (existence overlaps mitotic interphase) PMID:9822592
- npp106 (nucleoporin Npp106): is active in, IDA PMID:9372936
- nsp1 (nucleoporin Nsp1): is active in, IDA PMID:15116432
- nup107 (nucleoporin Nup107): is active in, IDA PMID:15116432
- nup120 (nucleoporin, WD repeat Nup120): is active in, IDA PMID:15116432
- nup132 (nucleoporin, WD repeat Nup132): is active in, IDA PMID:15116432
- nup146 (nucleoporin, WD repeat Nup146): is active in, IDA PMID:15116432
- nup186 (nucleoporin Nup186): is active in, IDA PMID:15116432
- nup189 (nucleoporin Nup98 and Nup96): is active in, IDA PMID:15116432
- nup211 (nucleoporin nup211): is active in, IDA PMID:15116432; IDA PMID:19557351
- nup40 (nucleoporin Nup40): is active in, IDA PMID:15116432
- nup44 (FG-nucleoporin Nup44): is active in, IDA PMID:15116432
- nup45 (FG-nucleoporin Nup45): is active in, IDA PMID:15116432
- nup61 (nucleoporin Nup61): is active in, IDA PMID:15116432
- nup85 (nucleoporin Nup85): is active in, IDA PMID:15116432
- pre6 (proteasome core particle subunit alpha 4): is active in, IDA (existence overlaps cell quiescence) PMID:20133687; IDA (existence overlaps single-celled organism vegetative growth phase) PMID:20133687
- rae1 (nucleoporin Rae1): is active in, IDA PMID:9301023
- rna1 (GTPase-activating protein Rna1): is active in, IDA PMID:15317843
- rpn11 (proteasome regulatory particle lid subunit RPN11): is active in, IDA (existence overlaps mitotic G1 phase) PMID:18504300; IDA (existence overlaps cell quiescence) PMID:20133687; IDA (existence overlaps single-celled organism vegetative growth phase) PMID:20133687; HDA PMID:20838651; 4 more
- rpn12 (proteasome regulatory particle lid subunit RPN12): is active in, IDA PMID:11084332
- rpn501 (19S proteasome regulatory subunit Rpn501): is active in, IDA PMID:12783882 | located in, IEA
- rpn502 (19S proteasome regulatory subunit Rpn502): is active in, IDA PMID:12783882 | located in, IEA
- rpt3 (proteasome regulatory subunit Rpt3): is active in, IDA PMID:24710126
- sal3 (karyopherin/importin beta family nuclear import signal receptor Sal3): is active in, HDA PMID:10759889; IDA PMID:12399381; IDA PMID:15116432
- seh1 (GATOR2-SEACAT complex WD repeat subunit Seh1): is active in, IDA PMID:15116432
- slx8 (SUMO-targeted ubiquitin-protein ligase E3 Slx8): is active in, EXP (existence overlaps single-celled organism vegetative growth phase) PMID:39786922
- spo7 (ArfGEF Spo7): is active in, IDA (existence overlaps meiosis II cell cycle phase) PMID:21775631
- sum1 (translation initiation factor eIF3i): is active in, IDA (existence overlaps cellular response to heat) PMID:12006658
- taz1 (telomere length regulator): is active in, IDA PMID:26744419
- trm1 (tRNA (guanine-N2)-dimethyltransferase Trm1): is active in, ISO
- txl1 (thioredoxin-1-like protein Txl1): is active in, IDA PMID:21091378
- uch2 (ubiquitin hydrolase Uch2): is active in, HDA PMID:20838651
- ulp1 (SUMO deconjugating enzyme Ulp1): is active in, IDA (existence overlaps mitotic G1 phase) PMID:11884512; IDA (existence overlaps mitotic G2 phase) PMID:11884512; IDA PMID:26221037
